GO term: positive regulation of hindgut contraction
Species: Drosophila melanogaster
Database: Gene Ontology annotations
Description: Any process that increases the frequency, rate or extent of muscle contraction of the hindgut, the posterior part of the alimentary canal, including the rectum, and the large intestine.
Identifier: GO:0060450
Parent terms: is a regulation of hindgut contraction; is a positive regulation of smooth muscle contraction; is a positive regulation of digestive system process
Regulates: positively regulates hindgut contraction
Aspect: biological process
Evidence codes: IMP mutant phenotype

Genes annotated directly (1):
- Tk (Tachykinin): involved in, IMP PMID:10801863
